Organism: Drosophila melanogaster
Source: TransmiR v3, ChIP-seq

Level 1: binding at a predicted promoter (157):
dme-bantam dme-let-7 dme-mir-10 dme-mir-100 dme-mir-1001 dme-mir-1003 dme-mir-1005 dme-mir-1006 dme-mir-1007 dme-mir-1010 dme-mir-1012 dme-mir-1013 dme-mir-1015 dme-mir-1016 dme-mir-10404 dme-mir-11 dme-mir-11182 dme-mir-12 dme-mir-125 dme-mir-13b-2 dme-mir-14 dme-mir-184 dme-mir-190 dme-mir-193 dme-mir-2279
dme-mir-2282 dme-mir-2283 dme-mir-2489 dme-mir-2491 dme-mir-2492 dme-mir-2493 dme-mir-2495 dme-mir-2496 dme-mir-2497 dme-mir-2498 dme-mir-2500 dme-mir-2501 dme-mir-252 dme-mir-2535b dme-mir-275 dme-mir-276a dme-mir-276b dme-mir-277 dme-mir-278 dme-mir-279 dme-mir-280 dme-mir-281-1 dme-mir-281-2 dme-mir-282 dme-mir-283
dme-mir-2a-1 dme-mir-2a-2 dme-mir-2b-1 dme-mir-2b-2 dme-mir-303 dme-mir-304 dme-mir-305 dme-mir-306 dme-mir-307a dme-mir-308 dme-mir-310 dme-mir-311 dme-mir-312 dme-mir-313 dme-mir-315 dme-mir-317 dme-mir-318 dme-mir-31a dme-mir-33 dme-mir-34 dme-mir-3642 dme-mir-3643 dme-mir-3644 dme-mir-3645 dme-mir-375
dme-mir-4911 dme-mir-4913 dme-mir-4914 dme-mir-4915 dme-mir-4940 dme-mir-4942 dme-mir-4943 dme-mir-4944 dme-mir-4946 dme-mir-4947 dme-mir-4949 dme-mir-4951 dme-mir-4952 dme-mir-4953 dme-mir-4955 dme-mir-4956 dme-mir-4957 dme-mir-4958 dme-mir-4960 dme-mir-4961 dme-mir-4962 dme-mir-4964 dme-mir-4967 dme-mir-4968 dme-mir-4969
dme-mir-4970 dme-mir-4971 dme-mir-4972 dme-mir-4974 dme-mir-4975 dme-mir-4977 dme-mir-4978 dme-mir-4980 dme-mir-4981 dme-mir-4983 dme-mir-4984 dme-mir-4985 dme-mir-4987 dme-mir-7 dme-mir-79 dme-mir-8 dme-mir-92a dme-mir-92b dme-mir-9369 dme-mir-9370 dme-mir-9371 dme-mir-9372 dme-mir-9373 dme-mir-9374 dme-mir-9375
dme-mir-9377 dme-mir-9378 dme-mir-9379 dme-mir-9380 dme-mir-9382 dme-mir-9384 dme-mir-9385 dme-mir-9388 dme-mir-965 dme-mir-966 dme-mir-967 dme-mir-970 dme-mir-972 dme-mir-973 dme-mir-974 dme-mir-982 dme-mir-986 dme-mir-988 dme-mir-991 dme-mir-992 dme-mir-993 dme-mir-994 dme-mir-995 dme-mir-996 dme-mir-997
dme-mir-998 dme-mir-999 dme-mir-9a dme-mir-9b dme-mir-9c dme-mir-iab-4 dme-mir-iab-8

Transcription factor: Psc (Posterior sex combs)
